Fc-epsilon receptor signaling pathway
Homo sapiens, miEAA, miRPathDB GO Biological process mature

microRNAs (16):
hsa-miR-324-5p hsa-miR-429 hsa-miR-493-3p hsa-miR-200b-3p hsa-miR-550a-3p hsa-miR-331-3p hsa-miR-200c-3p hsa-miR-451a hsa-miR-200a-3p hsa-miR-139-5p hsa-miR-425-3p hsa-miR-668-3p hsa-miR-196b-3p hsa-miR-9-3p hsa-miR-146a-5p hsa-miR-155-5p
